developmental and epileptic encephalopathy 52
Homo sapiens, Alliance of Genome Resources disease annotations

A developmental and epileptic encephalopathy characterized by infantile onset of refractory seizures and global neurological development delay, and intellectual disability that has material basis in homozygous or compound heterozygous mutation in the SCN1B gene on chromosome 19q13.

Identifier: DOID:0080455
Synonyms: DEE52; early infantile epileptic encephalopathy 52; EIEE52
Parent terms: is a early infantile epileptic encephalopathy; is a autosomal recessive disease; is a developmental and epileptic encephalopathy
Evidence codes: IAGP association of genotype and phenotype

Associated genes (1):
- SCN1B (sodium voltage-gated channel beta subunit 1): implicated, IAGP
